Organism: Homo sapiens
Source: DSigDB
Evidence: PubChem bioassay activity

Targets (10):
- CYP1A2 (cytochrome P450 family 1 subfamily A member 2)
- HSPB1 (heat shock protein family B (small) member 1): Potency 48.9662 uM
- NR1H4 (nuclear receptor subfamily 1 group H member 4): Potency 54.941 uM
- HTT (huntingtin)
- AR (androgen receptor): Potency 30.6379 uM
- NR3C1 (nuclear receptor subfamily 3 group C member 1): Potency 43.6412 uM
- VDR (vitamin D receptor): Potency 21.13 uM
- PPARD (peroxisome proliferator activated receptor delta): Potency 26.6011 uM; Potency 43.6412 uM
- CASP3 (caspase 3)
- KLK7 (kallikrein related peptidase 7)

Compound: 4-methylumbelliferone
